Organism: Homo sapiens
Source: Probes & Drugs

Targets (6):
- KMT2A (lysine methyltransferase 2A): biochemical pActivity 4.6
- MEN1 (menin 1): biochemical pActivity 4.6
- NPC1 (NPC intracellular cholesterol transporter 1): biochemical pActivity 5.25
- RAB9A (RAB9A, member RAS oncogene family): biochemical pActivity 5.45
- RORC (RAR related orphan receptor C): biochemical pActivity 4.93
- SKA: biochemical pActivity 5.93

Compound: PD226025
